Relations of Homo sapiens RASGRF1 in MSigDB transcription factor motif sets, through Pathway Commons

RASGRF1 has its expression controlled by CUX1; E4F1; ESR1; FOXM1; GCM1; HOXA9; MAFG; MEF2A; MEIS1; PDX1; REST; SREBF1; ZBTB14; ZEB1.